Organism: Macaca mulatta
Source: Gene Ontology annotations
Aspect: biological process
Evidence codes: IBA biological aspect of ancestor; IEA electronic annotation

Genes annotated directly (2):
- NAPA (NSF attachment protein alpha): involved in, IBA; IEA
- NAPB (NSF attachment protein beta): involved in, IBA; IEA

Genes annotated directly: involved in, IEA (4):
SYP STX1B STX1A SYNGR3

GO term: regulation of synaptic vesicle priming
Any process that modulates the frequency, rate or extent of synaptic vesicle priming. Synaptic vesicle priming is the formation of SNARE-containing complexes, bringing synaptic vesicle membrane and plasma membranes into close proximity and thereby facilitating membrane fusion.
Identifier: GO:0010807
Parent terms: is a regulation of protein-containing complex assembly
Regulates: regulates synaptic vesicle priming
